SPTLC2 (Homo sapiens): relations recorded in curated interaction databases

SPTLC2 interacts with ALDH3A2 (BioGRID) [PMID 35271311]; ATAD3A (IntAct) [PMID 22453275]; ATG2A (IntAct) [PMID 31412244]; ATP2A1 (BioGRID) [PMID 34079125]; BCAR1 (BioGRID) [PMID 33001583]; BCL6 (IntAct/BioGRID) [PMID 16147992]; BRCA1 (BioGRID) [PMID 34591612]; BSCL2 (BioGRID) [PMID 33961781]; C3orf52 (BioGRID) [PMID 33961781]; C9orf78 (BioGRID) [PMID 35241646]; CA9 (BioGRID) [PMID 28692057]; CCNF (BioGRID) [PMID 36114006]; CFTR (IntAct/BioGRID) [PMID 26618866, 36012204]; CLEC16A (BioGRID) [PMID 36538041]; CUL3 (BioGRID) [PMID 35563538]; DERL1 (BioGRID) [PMID 34079125]; DGCR2 (BioGRID) [PMID 33961781]; E2F1 (BIND) [PMID 12808131]; EGFR (BioGRID) [PMID 25754235]; ENTREP1 (BioGRID) [PMID 26186194]; EVA1B (BioGRID) [PMID 33961781]; EVA1C (IntAct/BioGRID) [PMID 26186194, 28514442, 33961781]; FAM20C (BioGRID) [PMID 32149426]; FAM241A (BioGRID) [PMID 33961781]; FAXC (BioGRID) [PMID 33961781].
SPTLC2 interacts with FZR1 (BioGRID) [PMID 33306668]; HERC2 (BioGRID) [PMID 25476789]; HSCB (IntAct/BioGRID) [PMID 28380382]; HSPA8 (BioGRID) [PMID 32687490]; LMBR1L (BioGRID) [PMID 31073040]; LPAR1 (BioGRID) [PMID 33961781]; LPAR2 (BioGRID) [PMID 33961781]; LRRTM1 (IntAct/BioGRID) [PMID 28514442, 33961781]; MAX (BIND) [PMID 12808131]; MYC (BIND/BioGRID) [PMID 12808131, 29467282]; MYCT1 (BioGRID) [PMID 33961781]; NELFCD (BioGRID) [PMID 33961781]; NOTCH3 (BioGRID) [PMID 25356737]; NRG1 (BioGRID) [PMID 26186194]; NTRK1 (BioGRID) [PMID 25921289]; OTULINL (BioGRID) [PMID 31056421]; P2RX4 (BioGRID) [PMID 26186194]; P2RY6 (IntAct/BioGRID) [PMID 30833792]; PCDHB3 (BioGRID) [PMID 33961781]; PCDHGC4 (BioGRID) [PMID 33961781]; PIGH (BioGRID) [PMID 33961781]; PLEKHA4 (BioGRID) [PMID 31091453]; PRKAG3 (BioGRID) [PMID 31900314]; PRKN (BioGRID) [PMID 35256949, 35509820]; PTPN5 (BioGRID) [PMID 28675297].
SPTLC2 interacts with PTPRN (BioGRID) [PMID 27432908, 33961781]; RIN3 (IntAct/BioGRID) [PMID 32552912]; ROM1 (IntAct/BioGRID) [PMID 28514442]; SCAP (BioGRID) [PMID 33961781]; SLC15A3 (IntAct/BioGRID) [PMID 30833792]; SPINT2 (IntAct/BioGRID) [PMID 26186194, 28514442, 33961781]; SPTLC1 (IntAct/DIP/BioGRID/HPRD) [PMID 10722674, 19416851, 35271311]; SPTSSA (IntAct/DIP) [PMID 19416851]; SPTSSB (IntAct/DIP) [PMID 19416851]; TAF1 (BIND) [PMID 12808131]; TGFA (BioGRID) [PMID 33961781]; TGOLN2 (BioGRID) [PMID 35696571]; TMEM63A (BioGRID) [PMID 33961781]; TMPRSS11B (BioGRID) [PMID 34709727]; TRIM25 (BioGRID) [PMID 29117863]; TRIM67 (BioGRID) [PMID 36215168]; TSPAN10 (BioGRID) [PMID 33961781]; UBQLN2 (BioGRID) [PMID 33277362]; UNC93B1 (IntAct/BioGRID) [PMID 30833792]; USP11 (BioGRID) [PMID 33567341]; VIRMA (BioGRID) [PMID 29507755]; WBP1 (BioGRID) [PMID 26186194]; WWOX (BioGRID) [PMID 30619736]; ZDHHC12 (BioGRID) [PMID 33961781].
SPTLC2 is affected by pyridoxal 5'-phosphate(2-) (IntAct) [PMID 14681455, 19416851, 33558761].
SPTLC2 is in a complex with SPTLC1 (IntAct/CORUM) [PMID 14681455, 17023427, 17331073, 19416851, 33558761]; SPTLC3 (CORUM) [PMID 17331073]; SPTSSA (IntAct/CORUM) [PMID 14681455, 19416851, 33558761]; SPTSSB (IntAct/CORUM) [PMID 14681455, 19416851, 33558761].